Nem1-Spo7 phosphatase complex
Aspergillus nidulans FGSC A4, Gene Ontology annotations

A protein serine/threonine phosphatase complex that is involved in nuclear envelope organization, and contains proteins known in budding yeast as Nem1p and Spo7p.

Identifier: GO:0071595
Parent terms: is a protein serine/threonine phosphatase complex; is a membrane protein complex; part of nuclear outer membrane-endoplasmic reticulum membrane network
Aspect: cellular component
Evidence codes: IBA biological aspect of ancestor

Genes annotated directly (1):
- ANIA_04045 (Spo7-like protein): part of, IBA
